# mRNA 3'-end processing (GO:0031124)

Organism: Saccharomyces cerevisiae
Source: YeastEnrichr library GO Biological Process 2018
Set type: genes annotated to a Gene Ontology biological process

Genes (39):
CDC73, CFT1, CFT2, CLP1, CTK1, CTR9, FIP1, FIR1, FKH1, HPR1, HRP1, IPA1, MPE1, NAB2, NAB3, NRD1, PAF1, PAP1, PAP2, PCF11, PFS2, PTA1, PTI1, REF2, RNA14,
RNA15, RPB4, RTF1, RTT103, SAC3, SEN1, SSU72, SUB2, SWD2, THO2, THP1, TRF5, YSH1, YTH1
